microRNA set: GO0007435 salivary gland morphogenesis
Species: Homo sapiens
Database: miEAA, miRWalk GO mature

microRNAs (29):
hsa-miR-133a-3p hsa-miR-21-5p hsa-miR-128-3p hsa-miR-577 hsa-miR-141-3p hsa-miR-744-5p hsa-miR-155-5p hsa-miR-633 hsa-miR-24-3p hsa-miR-331-3p hsa-miR-1-3p hsa-let-7a-5p hsa-miR-615-3p hsa-miR-30a-5p hsa-miR-29a-3p hsa-miR-27a-3p hsa-miR-1229-3p hsa-miR-7-5p hsa-miR-301b-3p hsa-miR-542-5p hsa-miR-375-3p hsa-miR-10b-5p hsa-miR-124-3p hsa-miR-10a-5p hsa-miR-146a-5p
hsa-miR-16-5p hsa-miR-133b hsa-miR-335-5p hsa-miR-324-3p
